GO term: zymogen activation
Species: Rattus norvegicus
Database: Gene Ontology annotations
Description: The proteolytic processing of an inactive enzyme to an active form.
Identifier: GO:0031638
Synonyms: zymogen activation by proteolytic cleavage
Parent terms: is a protein processing
Child terms with annotated genes: plasminogen activation (13); trypsinogen activation (1)
Aspect: biological process
Evidence codes: IBA biological aspect of ancestor; IEA electronic annotation; ISO sequence orthology; ISS sequence or structural similarity

Genes annotated directly (6):
- Ctsh (cathepsin H): involved in, ISS; IBA; IEA; ISO
- F12 (coagulation factor XII): involved in, IBA; ISO
- Mmp14 (matrix metallopeptidase 14): acts upstream of or within, ISO | involved in, IBA; IEA; ISO
- F9 (coagulation factor IX): involved in, ISS; IBA; ISO
- Prss12 (serine protease 12): acts upstream of or within, ISO | involved in, IBA
- Oma1 (OMA1 zinc metallopeptidase): involved in, ISS; IEA; ISO

Genes annotated directly: involved in, IBA (16):
- C1rl (complement C1r subcomponent like)
- ENSRNOG00000066972
- ENSRNOG00000069479
- Hgfac (HGF activator)
- Hp (haptoglobin)
- Klk1 (kallikrein 1)
- Klk1b3 (kallikrein 1-related peptidase B3)
- Klk1c10 (kallikrein 1-related peptidase C10)
- Klk1c12 (kallikrein 1-related peptidase C12)
- Klk1c2 (kallikrein 1-related peptidase C2)
- Klk1c3 (kallikrein 1-related peptidase C3)
- Klk1c4 (kallikrein 1-related peptidase C4)
- Klk1c6 (kallikrein 1-related peptidase C6)
- Klk1c8 (kallikrein 1-related peptidase C8)
- Klk1c9 (kallikrein 1-related peptidase C9)
- Klk5l1 (kallikrein related-peptidase 5 like 1)

Genes annotated directly: involved in, ISO (11):
- C1r (complement C1r)
- C1s (complement C1s)
- F10 (coagulation factor X)
- F2 (coagulation factor II, thrombin)
- F5 (coagulation factor V)
- Furin (furin (paired basic amino acid cleaving enzyme))
- Klkb1 (kallikrein B1)
- Masp1 (MBL associated serine protease 1)
- Masp2 (MBL associated serine protease 2)
- Prss3 (serine protease 3)
- Vsir (V-set immunoregulatory receptor)

Genes annotated directly: involved in, ISS; ISO (4):
- Cfd (complement factor D)
- Ctsl (cathepsin L)
- Ggt1 (gamma-glutamyltransferase 1)
- Gzmk (granzyme K)

Further genes annotated to more specific terms (13):
- Pgk1 (phosphoglycerate kinase 1)
- F11 (coagulation factor XI)
- Cuzd1 (CUB and zona pellucida-like domains 1)
- Apoh (apolipoprotein H)
- Fgg (fibrinogen gamma chain)
- H2bc1 (H2B clustered histone 1)
- Tmprss9 (transmembrane serine protease 9)
- Plau (plasminogen activator, urokinase)
- Fgb (fibrinogen beta chain)
- Fga (fibrinogen alpha chain)
- Plaur (plasminogen activator, urokinase receptor)
- Plat (plasminogen activator, tissue type)
- Dhcr24 (24-dehydrocholesterol reductase)
